# Breast_Wang04_33genes

Organism: Homo sapiens
Source: GeneSigDB
Tissue: Breast
Study organism: Human
Platform: affy_U133A
Source paper: PMID 15548681, Table21

Table 2. Gene expression was analyzed in five pairs of 5-fluorouracil (5-FU) resistant and parental cancer cell lines on DNA microarrays. Signature of 5-FU sensitivity predictive gene set identified in unsupervised analysis Abbreviation: ID, identification; KSHV, Kaposi’s sarcoma-associated herpesvirus; JNK, c-Jun NH2-terminal kinase; —, data not available. * Mean fold change of resistant/sensitive signal. Negative values, down-regulation; figures in parentheses, range of fold change in paired cell lines. † The probe set used to indicate the fold change.

Genes (29):
- AC006978.6
- AC073610.1
- ACOT7 (acyl-CoA thioesterase 7)
- CENPU (centromere protein U)
- CITED2 (Cbp/p300 interacting transactivator with ED-rich tail 2)
- CPT1A (carnitine palmitoyltransferase 1A)
- EBP (EBP cholestenol delta-isomerase)
- ESPL1 (extra spindle pole bodies like 1, separase)
- ETFB (electron transfer flavoprotein subunit beta)
- FANCG (FA complementation group G)
- FANCI (FA complementation group I)
- HMCES (5-hydroxymethylcytosine binding, ES cell specific)
- LPXN (leupaxin)
- MAGED1 (MAGE family member D1)
- MAP1LC3B2 (microtubule associated protein 1 light chain 3 beta 2)
- MYBL2 (MYB proto-oncogene like 2)
- NDUFA10 (NADH:ubiquinone oxidoreductase subunit A10)
- PISD (phosphatidylserine decarboxylase)
- PNP (purine nucleoside phosphorylase)
- RFC2 (replication factor C subunit 2)
- RPL24 (ribosomal protein L24)
- SDHA (succinate dehydrogenase complex flavoprotein subunit A)
- TAOK3 (TAO kinase 3)
- TIAL1 (TIA1 cytotoxic granule associated RNA binding protein like 1)
- TIMELESS (timeless circadian regulator)
- TK1 (thymidine kinase 1)
- TST (thiosulfate sulfurtransferase)
- TUBB4B (tubulin beta 4B class IVb)
- TXNIP (thioredoxin interacting protein)
